MYC OVEREXPRESSION 2X DOWN
Homo sapiens, SignatureDB (Staudt laboratory)

Genes (18):
- AKAP12
- BMAL1
- CDK2
- DDAH2
- GPRC5A
- H2AC6
- NTF4
- OSBP2
- PC
- PLAU
- PLEKHG2
- RPL39
- SERPINB1
- TGM1
- TUBA1A
- VMP1
- YPEL3
- ZBED2
